# membrane attack complex

Organism: Xenopus tropicalis
Source: Gene Ontology annotations
Aspect: cellular component
Evidence codes: IBA biological aspect of ancestor; IEA electronic annotation

A protein complex produced by sequentially activated components of the complement cascade inserted into a target cell membrane and forming a pore leading to cell lysis via ion and water flow.

Genes annotated directly (1):
- prf1 (perforin 1): part of, IEA

Genes annotated directly: part of, IEA; IBA (7):
- c8a (complement C8 alpha chain)
- c8b (complement C8 beta chain)
- c6 (complement C6, gene 1)
- c9 (complement C9)
- c7 (complement C7)
- c6.2 (complement C6, gene 2)
- c8g (complement component 8, gamma polypeptide)

Identifier: GO:0005579
Synonyms: MAC; TCC; terminal complement complex
Parent terms: is a pore complex; is a plasma membrane protein complex
